BL1031 (ZMYM3)
Homo sapiens, Harmonizome dataset NURSA Protein Complexes

Set type: protein complex
Association: protein-protein complex associations by identification of protein in complex recovered using IP-MS
Measurement: protein complex by immuno-precipitation followed by mass spectrometry

Genes (230):
TUBB2B, ADGRB3, KDM1A, TUBB, RPS27A, SNRPA1, HDAC2, COPZ1, NOP10, ACTG1, ARL1, POLR1A, LARS1, CNOT2, NFRKB, ACTL6A, DDX21, CNOT1, KNOP1, ERICH3, LARP7, MYH9, UBQLN4, EFTUD2, SPTAN1,
SF3B2, RFC4, FAM133B, TUBA1C, RPS2, NUCLEOLIN, NUP153, TRIP12, BAX, DDIT4, RPL23AP5, SNW1, YWHAZ, RIN1, SYMPK, PRPF19, USO1, L3MBTL1, HSPA8, RPS18, PPIA, H2BC21, RPL29, DDX17, PHLPP1,
TUBB3, FBL, RPL11, DUS3L, UBQLN2, KIF2C, SLC30A9, HDAC1, LMNA, ARHGEF2, SFPQ, URB2, EIF3K, TERF2IP, UBQLN1, POLR2E, SNRPE, DCD, SF3B3, DDB1, CNOT9, AKAP13, GATAD2B, PUM1, MTMR10,
CBX1, GAB1, DSG1, RPS7, PCBP1, HSPD1, POLR1G, GCN1, TAF10, DYNC1LI1, RPS14, RACGAP1, WASHC2A, DDX52, C12orf43, HNRNPK, H2AZ2, RPS11, HSPA5, UBA52, RPL18, ETS2, HNRNPAB, PAXIP1, GTF2I,
DIAPH3, RPL21, FLNA, POLR1C, TCOF1, MATR3, SMC3, SNRPD1, PPP1R10, GTF2IRD1, PBRM1, PATL1, SAMD4B, NOP56, NOLC1, CCT3, NUMA1, NOP58, CLASP1, DNM3, RFC3, SNRNP200, MCM3, SMARCA4, RPS3A,
WASHC1, RBM14, MAP7D3, WASHC5, TAF4, ILF3, KPNA2, YBX1, MYL12A, PHF8, DDX3X, S100A7, LSM2, RPS3, KIF23, SNRPD3, SMR3B, HAUS6, ZMYM4, CHD8, KIF22, RPLP2, KLF5, EEF1D, RIF1,
RCN1, ADNP, NUSAP1, DDX5, CHD4, PCBP2, DHX15, TOP2A, ANXA1, NMD3, PRDX1, DYNLL1, ZNF423, HSPA1B, HEATR1, TP53BP1, RCOR3, ARG1, GLYR1, CBX3, HSP90AB1, RUVBL2, DSP, BLM, HNRNPM,
MSN, DMAP1, ZNF486, RCOR1, MKI67, SMC1A, CNOT12, NAT10, CEP170, RFC1, SF3B6, DIDO1, HNRNPF, HSPA1L, HNRNPA2B1, POLR1F, SF3A1, RBM39, KIF11, GATAD2A, ZMYM3, IQGAP1, FNBP4, RCOR2, RBM26,
TMPO, TNXB, H4C4, CASP14, RPL27, CRNN, SPTBN1, TUBB4B, FIP1L1, S100A9, RPS20, EEF1A1, RPRD2, HSPB1, CCT4, CCT8, DNM2, DDX56, PLOD3, RPS17, RPL24, UBAP2L, PDS5A, H1-2, HSPA9,
VIM, ZMYM2, HCFC1, SEC16A, GULP1
